GO term: histone H3K27 acetyltransferase activity
Species: Canis lupus familiaris
Database: Gene Ontology annotations
Description: Catalysis of the reaction: acetyl-CoA + histone H3 L-lysine (position 27) = CoA + histone H3 N6-acetyl-L-lysine (position 27).
Identifier: GO:0044017
Synonyms: histone acetylase activity (H3-K27 specific); histone acetyltransferase activity (H3-K27 specific); histone H3-K27 acetyltransferase activity; histone lysine N-acetyltransferase activity (H3-K27 specific)
Parent terms: is a histone H3 acetyltransferase activity
Aspect: molecular function
Evidence codes: IEA electronic annotation

Genes annotated directly (2):
- CREBBP (CREB binding protein): enables, IEA
- EP300 (E1A binding protein p300): enables, IEA
